Gene list: GOBP_ACTIVATION_OF_IMMUNE_RESPONSE
Species: Mus musculus
Database: MSigDB 2026.2.Mm, GO biological process
Description: activation of immune response
Exact source: GO:0002253

Members (676):
A2m, Aars2, Abhd17a, Abhd8, Abl1, Acod1, Ada, Adcy7, Adora3, AI182371, Aim2, Akt1, Alpk1, Ankrd17, Ap3b1, App, Appl1, Appl2, Arf6, Armh3, Arpp21, Arrb2, Atat1, Aurkb, Bag6,
Banf1, Bax, Bcar1, Bcl10, Bcl2, Bcl2a1d, Becn1, Blk, Blnk, Blvra, Bmx, Bpifb1, Braf, Brcc3, Brcc3dc, Btk, Btn1a1, Btn2a2, Btnl1, Btnl10, Btnl12, Btnl2, Btnl4, Btnl6, Btnl9,
Btrc, C1qa, C1qb, C1qbp, C1qc, C1qtnf4, C1ra, C1rb, C1s1, C1s2, C2, C3, C3ar1, C4a, C4b, C4bp, C5ar1, C5ar2, C6, C7, C8a, C8b, C8g, C9, Cacnb3,
Cacnb4, Cactin, Card11, Carmil2, Casp1, Casp4, Casp6, Casr, Cav1, Cbl, Cblb, Ccdc134, Ccdc92, Ccr7, Cd14, Cd160, Cd19, Cd22, Cd226, Cd247, Cd274, Cd276, Cd28, Cd2ap, Cd300a,
Cd300lb, Cd300ld, Cd300ld2, Cd300ld3, Cd300lf, Cd36, Cd38, Cd3d, Cd3e, Cd3g, Cd4, Cd46, Cd47, Cd5, Cd53, Cd55, Cd55b, Cd59a, Cd59b, Cd5l, Cd72, Cd79a, Cd79b, Cd80, Cd81,
Cd86, Cd8a, Ceacam1, Cfb, Cfd, Cfh, Cfhr2, Cfhr4, Cfi, Cfp, Cgas, Chuk, Clec2d, Clec2e, Clec2f, Clec2g, Clec2h, Clec2i, Clec4e, Clec4n, Clec7a, Clpb, Clu, Cmklr1, Cmtm3,
Cmtm7, Colec10, Colec11, Cpt1a, Cptp, Cr1l, Cr2, Crkl, Crp, Csk, Csnk1a1, Ctla4, Cul5, Cyba, Cyld, Cyrib, Dab2ip, Ddx39a, Ddx3x, Ddx41, Ddx56, Ddx60, Dennd1b, Dgkz, Dhx33,
Dhx35, Dhx58, Dpp8, Dpp9, Dusp22, Dusp3, Ecsit, Egfr, Eif2ak2, Eif2b1, Eif2b2, Eif2b3, Eif2b4, Eif2b5, Elf1, Elp6, Enpp3, Epg5, Erbin, Ermap, Esr1, Ezr, F2rl1, Fam118b, Fam120a,
Fbxl2, Fcer1g, Fcer2a, Fcho1, Fcmr, Fcna, Fcnb, Fcrl5, Ffar2, Fgl1, Fosl1, Fosl2, Foxp1, Foxp3, Fpr-rs3, Fpr-rs4, Fpr-rs6, Fpr-rs7, Fpr1, Fpr2, Fpr3, Frk, Fyb1, Fyb2, Fyn,
Gata3, Gbp2, Gbp2b, Gbp3, Gbp5, Gbp7, Gcsam, Gdi1, Gfi1, Gkn2, Gm12610, Gm6377, Gnas, Gpatch3, Gpld1, Gpr108, Gpr33, Gps2, Gramd4, Grb2, Gsdmd, Gusb, Gzmk, Havcr2, Hc,
Hcfc2, Hdac6, Herc6, Hexim1, Hmgb1, Hras, Hsp90aa1, Hsp90b1, Hspa1a, Hspa1b, Hspa8, Hspd1, Icosl, Ifi203, Ifi204, Ifi205, Ifi206, Ifi207, Ifi208, Ifi209, Ifi211, Ifi213, Ifi214, Ifi35, Ifih1,
Ifng, Igha, Ighe, Ighg1, Ighg2b, Ighg2c, Ighg3, Ighm, Igtp, Ikbip, Ikbke, Ikbkg, Il1b, Inava, Ipo5, Irak1, Irak2, Irak3, Irak4, Irf1, Irf2, Irf3, Irf4, Irf5, Irf7,
Irgm1, Irgm2, Itch, Itgam, Itk, Itpripl1, Kat2a, Kat5, Kcnj8, Kcnk13, Kcnk6, Kcnn4, Khdrbs1, Klhl6, Klrd1, Klre1, Klri1, Klri2, Klrk1, Krt1, Lacc1, Lag3, Lamp2, Laptm5, Lat,
Lat2, Lats1, Lats2, Lax1, Lbp, Lck, Lcp2, Letmd1, Lgals3, Lgr4, Lime1, Lipa, Lpxn, Lrch4, Lrrc14, Lrrc19, Lrrfip2, Lsm14a, Ltf, Ly96, Lyn, Lyplal1, Malt1, Map2k3, Map2k6,
Map3k20, Map3k7, Mapk1, Mapk11, Mapk14, Mapk8, Mapkapk2, Mapkapk3, Marchf5, Mark4, Masp1, Masp2, Matr3, Mavs, Mbl1, Mbl2, Mef2c, Mefv, Mfhas1, Mndal, Mog, Ms4a1, Msr1, Mul1, Myd88,
Myo1f, Myo1g, Nagk, Naglu, Nck1, Nckap1l, Nectin2, Nek7, Nek9, Nfam1, Nfatc2, Nfkb1, Nfkbia, Nfkbid, Nfkbil1, Nfkbiz, Ninj1, Nlrc3, Nlrc4, Nlrp10, Nlrp1a, Nlrp1b, Nlrp3, Nlrp6, Nlrx1,
Nmi, Nod1, Nod2, Nono, Nop53, Nos2, Nploc4, Nr1d1, Nr1h3, Nr1h4, Nr4a3, Nras, Oas1a, Oas1c, Oas1d, Oas1e, Oas1f, Oas1h, Oas3, Oasl1, Ogt, Or6a2, Otud4, Otulin, P2rx7,
Parp1, Pawr, Pcbp2, Pdcd1, Pdcd1lg2, Pde4b, Pde4d, Pdpk1, Peli1, Peli2, Peli3, Pepd, Phb1, Phb2, Phpt1, Pik3ap1, Pik3r1, Pikfyve, Pja2, Plcg1, Plcg2, Plcl2, Pld3, Pld4, Plekha1,
Plscr1, Plscr2, Ppp2ca, Ppp6c, Ppt1, Pqbp1, Pram1, Prkcb, Prkce, Prkch, Prkd1, Prkd2, Prkdc, Prmt5, Prnp, Psen1, Psen2, Pspc1, Pten, Ptgs2os, Ptpn11, Ptpn2, Ptpn22, Ptpn6, Ptprc,
Ptprj, Ptprs, Pum1, Pum2, Pvrig, Pycard, Rab11fip2, Rab13, Rab29, Rab7b, Rabgef1, Ranbp2, Rap1a, Rapgef1, Rbck1, Rbm14, Rc3h1, Rc3h2, Reg3g, Rela, Rftn1, Rgcc, Rictor, Rigi, Riok3,
Ripk2, Rnf115, Rnf125, Rnf135, Rnf144a, Rnf170, Rnf185, Rnf31, Rnf34, Rnf39, Rnf7, Rps3, Rps6ka3, Rsad2, Rtn4, S100a14, S100a8, S100a9, Sarm1, Scimp, Sec14l1, Serping1, Sfpq, Sh2b2, Sh2d1a,
Shb, Shc1, Sin3a, Sirt2, Siva1, Skap1, Skint1, Skint10, Skint11, Skint2, Skint3, Skint4, Skint5, Skint6, Skint7, Skint8, Skint9, Sla2, Slc15a2, Slc15a3, Slc15a4, Slc19a1, Slc39a10, Slc39a6, Slc46a2,
Smad6, Smpdl3a, Smpdl3b, Smurf1, Smurf2, Sos1, Sppl3, Spsb3, Sqstm1, Src, Stap1, Steep1, Sting1, Stk11, Stmp1, Stoml2, Susd4, Syk, Tab1, Taok3, Tarbp2, Tasl, Tax1bp1, Tbk1, Tec,
Tespa1, Tgfb1, Themis, Themis2, Themis3, Thy1, Ticam1, Ticam2, Tifa, Tifab, Tirap, Tkfc, Tlr1, Tlr11, Tlr12, Tlr13, Tlr2, Tlr3, Tlr4, Tlr5, Tlr6, Tlr7, Tlr8, Tlr9, Tmem126a,
Tnf, Tnfaip3, Tnfrsf21, Tnip1, Tnip2, Tnip3, Tomm70a, Traf3, Traf3ip3, Traf6, Trat1, Trem2, Treml4, Trex1, Tril, Trim10, Trim11, Trim12c, Trim15, Trim25, Trim3, Trim30a, Trim30c, Trim30d, Trim31,
Trim32, Trim5, Trim56, Trim65, Trim69, Tspan6, Txk, Tyro3, Tyrobp, Ubash3a, Ube2n, Ubqln1, Ubr2, Ufd1, Ufl1, Unc93b1, Usp12, Usp15, Usp17le, Usp18, Usp46, Usp50, Usp9x, Vav3, Vsig4,
Vtcn1, Washc4, Wdfy1, Wnk1, Xiap, Xpnpep1, Xrcc5, Xrcc6, Ywhae, Zap70, Zbp1, Zc3h12a, Zc3hav1, Zcchc3, Zdhhc1, Zdhhc12, Zdhhc18, Zdhhc3, Zdhhc4, Zdhhc5, Zdhhc9, Zfp683, Znfx1, Znrf1, Znrf4,
Zp3r
